Gene list: map kinase activity
Species: Homo sapiens
Database: Harmonizome dataset GO Molecular Function Annotations 2015
Description: Catalysis of the reaction: protein + ATP = protein phosphate + ADP. This reaction is the phosphorylation of proteins. Mitogen-activated protein kinase; a family of protein kinases that perform a crucial step in relaying signals from the plasma membrane to the nucleus. They are activated by a wide range of proliferation- or differentiation-inducing signals; activation is strong with agonists such as polypeptide growth factors and tumor-promoting phorbol esters, but weak (in most cell backgrounds) by stress stimuli. (Gene Ontology, GO_0004707)
Link: http://amigo.geneontology.org/amigo/term/GO:0004707
Set type: molecular function

Genes (14):
- MAPK1 (mitogen-activated protein kinase 1)
- MAPK10 (mitogen-activated protein kinase 10)
- MAPK11 (mitogen-activated protein kinase 11)
- MAPK12 (mitogen-activated protein kinase 12)
- MAPK13 (mitogen-activated protein kinase 13)
- MAPK14 (mitogen-activated protein kinase 14)
- MAPK15 (mitogen-activated protein kinase 15)
- MAPK3 (mitogen-activated protein kinase 3)
- MAPK4 (mitogen-activated protein kinase 4)
- MAPK6 (mitogen-activated protein kinase 6)
- MAPK7 (mitogen-activated protein kinase 7)
- MAPK8 (mitogen-activated protein kinase 8)
- MAPK9 (mitogen-activated protein kinase 9)
- NLK (nemo like kinase)
